Relations of Homo sapiens GIMAP5 in curated interaction databases, through Pathway Commons

GIMAP5 interacts with ADGRG3 (IntAct/BioGRID) [PMID 32296183]; APP (BioGRID) [PMID 21832049]; AQP3 (IntAct/BioGRID) [PMID 32296183]; AQP6 (IntAct/BioGRID) [PMID 32296183]; ARL13B (IntAct/BioGRID) [PMID 32296183]; BAD (BioGRID) [PMID 16509771]; BAK1 (BioGRID) [PMID 16509771]; BAX (BioGRID) [PMID 16509771]; BCL2 (BioGRID) [PMID 16509771]; BCL2L1 (BioGRID) [PMID 16509771]; BCL2L11 (BioGRID) [PMID 16509771]; BTNL9 (IntAct/BioGRID) [PMID 32296183]; CD33 (IntAct/BioGRID) [PMID 32296183]; CD53 (IntAct/BioGRID) [PMID 32296183]; CLDN7 (IntAct/BioGRID) [PMID 32296183]; CREB3L1 (IntAct/BioGRID) [PMID 32296183]; CYB561 (IntAct/BioGRID) [PMID 32296183]; CYBRD1 (IntAct/BioGRID) [PMID 32296183]; DKK4 (IntAct/BioGRID) [PMID 32296183]; EBP (IntAct/BioGRID) [PMID 32296183]; EDA (IntAct/BioGRID) [PMID 25416956, 32296183]; EDA2R (IntAct/BioGRID) [PMID 32296183]; ELOVL4 (IntAct/BioGRID) [PMID 32296183]; EMP1 (IntAct/BioGRID) [PMID 32296183]; ERGIC3 (IntAct/BioGRID) [PMID 32296183].
GIMAP5 interacts with EVI2B (IntAct/BioGRID) [PMID 32296183]; FAM174A (IntAct/BioGRID) [PMID 32296183]; FAM210B (IntAct/BioGRID) [PMID 32296183]; FATE1 (IntAct/BioGRID) [PMID 32296183]; FCER1G (BioGRID) [PMID 32296183]; GJA8 (IntAct/BioGRID) [PMID 32296183]; GJB3 (IntAct/BioGRID) [PMID 32296183]; GORAB (IntAct/BioGRID) [PMID 32296183]; GRAMD2B (IntAct/BioGRID) [PMID 25416956]; IFNGR2 (IntAct/BioGRID) [PMID 32296183]; JAGN1 (IntAct/BioGRID) [PMID 32296183]; KASH5 (IntAct/BioGRID) [PMID 32296183]; KIR2DS2 (BioGRID) [PMID 32296183]; KIR3DL3 (IntAct/BioGRID) [PMID 32296183]; LAYN (IntAct/BioGRID) [PMID 32296183]; LDLRAD1 (IntAct/BioGRID) [PMID 25416956, 32296183]; LSMEM2 (IntAct/BioGRID) [PMID 25416956, 32296183]; M6PR (IntAct/BioGRID) [PMID 32296183]; MGST2 (IntAct/BioGRID) [PMID 32296183]; MGST3 (IntAct/BioGRID) [PMID 32296183]; MILR1 (IntAct/BioGRID) [PMID 32296183]; MS4A14 (IntAct/BioGRID) [PMID 32296183]; PDZK1IP1 (IntAct/BioGRID) [PMID 32296183]; PTGES (IntAct/BioGRID) [PMID 32296183]; RETREG3 (IntAct/BioGRID) [PMID 32296183].
GIMAP5 interacts with RNASEK (IntAct/BioGRID) [PMID 32296183]; RNF19B (IntAct/BioGRID) [PMID 32296183]; SCN3B (IntAct/BioGRID) [PMID 32296183]; SHISAL1 (IntAct/BioGRID) [PMID 32296183]; SLC10A1 (IntAct/BioGRID) [PMID 32296183]; SLC35C2 (IntAct/BioGRID) [PMID 32296183]; SMIM3 (IntAct/BioGRID) [PMID 32296183]; SPACA1 (IntAct/BioGRID) [PMID 32296183]; STOM (IntAct/BioGRID) [PMID 32296183]; STX1A (IntAct/BioGRID) [PMID 32296183]; STX2 (IntAct/BioGRID) [PMID 32296183]; STX4 (IntAct/BioGRID) [PMID 25416956]; SYT1 (IntAct/BioGRID) [PMID 32296183]; TM4SF18 (IntAct/BioGRID) [PMID 32296183]; TM4SF19 (IntAct/BioGRID) [PMID 32296183]; TMEM31 (BioGRID) [PMID 32296183]; TMX1 (IntAct/BioGRID) [PMID 32296183]; TMX2 (IntAct/BioGRID) [PMID 32296183]; TNFRSF19 (IntAct/BioGRID) [PMID 32296183]; TSPAN18 (BioGRID) [PMID 32296183]; ZER1 (BioGRID) [PMID 34214466]; ZFYVE27 (IntAct/BioGRID) [PMID 32296183]; ZYG11B (BioGRID) [PMID 34214466].